# Myeloid cell, Blood

Organism: Mus musculus
Source: CellMarker 2.0
Tissue: Blood
Condition: normal

Marker genes (2):
- Itgam (integrin alpha M): experiment (PMID 30860479)
- Gsr (glutathione reductase): reported as Gr-1; experiment (PMID 21148798)

Cell Ontology: CL:0000763
Papers: A role for immature myeloid cells in immune senescence. Journal of immunology (Baltimore, Md. : 1950) 2010 (PMID 21148798) | Pharmacological inhibition of the NLRP3 inflammasome reduces blood pressure, renal damage, and dysfunction in salt-sensitive hypertension. Cardiovascular research 2019 (PMID 30357309) | Single cell RNA-seq identifies the origins of heterogeneity in efficient cell transdifferentiation and reprogramming. eLife 2019 (PMID 30860479)
